# forelimb nerve

Organism: Mus musculus
Source: Alliance of Genome Resources curated wild-type expression
Aspect: anatomical structure

Genes expressed here (7):
- Cdh6 (cadherin 6): (TS21, RNA in situ) PMID:9675053
- Epha4 (Eph receptor A4): (TS19, immunohistochemistry) PMID:24056079
- Ephb2 (Eph receptor B2): (TS19, immunohistochemistry) PMID:24056079; (TS20, immunohistochemistry) PMID:24056079
- Nefh (neurofilament, heavy polypeptide): (TS21, immunohistochemistry) PMID:35552394
- Nefm (neurofilament, medium polypeptide): (TS20, immunohistochemistry) PMID:9390514; (TS20, immunohistochemistry) PMID:11027232; 19 more
- Nes (nestin): (TS21, immunohistochemistry) PMID:9084133
- Tuba4a (tubulin, alpha 4A): (TS21, immunohistochemistry) PMID:28555754; (TS20, immunohistochemistry) PMID:28555754; 1 more

Identifier: EMAPA:37334
Parent terms: is a limb nerve; part of forelimb
